Organism: Homo sapiens
Source: ChEA3 tissue library, heart
Content: genes co-expressed with the factor in samples of this tissue

Co-expressed genes (300):
RCOR1, SETDB1, SPIN1, ZBTB34, DCAF7, DDX50, IREB2, LPIN2, TP53BP1, XPO7, CEP57, SIKE1, KCTD3, MATCAP2, UBTD2, RBFOX2, CKAP5, CDC23, SF3B1, HEPH, TRIM24, IPO9, ASXL1, PBX1, MAP2K4,
CTNNB1, TNKS2, CHD8, POGK, CMTM4, RYK, TP53BP2, PJA1, STK39, ULK2, N4BP1, XPNPEP1, SMARCA1, PPP4R1, EIF3L, TCF12, LRATD2, OSBPL9, YEATS2, CTNND1, MAPK8, ZNF496, DNMT3A, POLR2B, NFYA,
MTMR4, CTPS2, MBTD1, ZNF618, IL17RD, DESI2, TSPYL3, DNAJC6, SS18, ZNF329, ARL10, PURB, ZNF84, TOP2B, FAM171A1, JMJD1C, ZNF436, DZIP1L, FOCAD, TIA1, ZNF627, PNMA8A, EXOC2, CDK19, DUSP16,
ALG13, ARMCX5, RPL10A, ZNF697, ZSCAN9, NSD3, USP22, TTI1, CNOT6, PANK3, TARBP1, INTS6L, NUP58, AMBRA1, STARD4, ARL5B, HEATR6, FRAS1, BTAF1, SLC18B1, ROR1, CCDC14, ACVR1B, ZNF606, KNSTRN,
WDR48, CDK14, ARMCX6, HSDL1, HECTD2, ZNF740, SUDS3, KDM4C, NONO, ATF7IP, EDNRA, ZKSCAN8, TOPBP1, ACACA, PPP4R3A, ZNF776, RALGPS2, PIP4K2B, CPSF6, SUPT20H, CMTR2, WDR19, MEX3C, ZBED4, SPATA7,
LARS2, CAPRIN1, CCNT2, ZNF318, MYEF2, ARHGAP32, BMP5, VPS54, CRNKL1, ZSCAN12, ARMCX2, POLR2D, WDR35, RBM23, IFT88, SEMA6D, ZNF300, HIP1, MSL1, GDI2, AMER1, HS2ST1, MTNAP1, NUDT21, WDCP,
IARS2, FBXO7, ICE1, PTPRD, DENND5A, KIAA0753, USP1, KMT5B, SMARCAD1, LRP6, NCBP1, GALC, ZNF827, FIGN, NFRKB, TTC17, ZNF532, PWWP2A, PTPRK, ARHGAP19, SEPTIN10, TPR, APAF1, ELF2, FANCL,
S100PBP, NHLRC3, BRD8, TRIM27, CAMSAP1, ZNF184, DHX9, RBBP9, SRSF6, XRCC5, ANLN, NUP188, ZMYM3, FRMD4B, CGNL1, CDCA7L, FOXRED2, BTBD7, KLHL15, STARD3NL, SENP5, CSTF1, TBC1D5, COIL, SHROOM3,
TNKS, ZKSCAN4, RBBP8, ZNF146, RBM12, C4orf46, SUCO, WDR20, XPO4, BLMH, ATF2, USP9X, KDM6A, LMBR1, CBFA2T2, PALS1, APPBP2, LZIC, EMILIN2, WEE1, SMC3, BUD13, RIMKLB, MSH2, FUBP1,
FIGNL1, CTDSP2, ZNF610, STAG1, WDR27, ZNF317, ALG9, TOMM20, NIPAL1, THAP12, VPS35, DHX40, WASL, SIN3A, SETD2, MEIS2, KDM1A, SNRNP200, ZDBF2, MIB1, CUL7, ABI2, CACHD1, GTF2B, FBXL2,
FZD1, FGF13, DHX8, RGL1, MPHOSPH9, MTMR1, COL4A5, ZNF594, CABIN1, ZFR, RBBP4, ZNF33B, ZBTB33, BAZ1B, RPS24, EIF4G2, CEP290, MAP3K7, ZNF134, GPR173, DIDO1, GPRASP3, SEPTIN8, CCDC6, RBAK,
GGA2, ETV3, NR2C2, RLF, NREP, RNF4, HNRNPUL1, EFTUD2, PNMA1, CDK8, UNK, UBE2E1, ZNF207, CCT2, KCTD15, LRCH2, ARHGAP42, DDX42, ZIK1, EEF1G, ZW10, RACGAP1, CDK13, RNF38, BMPR1A

Transcription factor: ZBTB5 (zinc finger and BTB domain containing 5)
